TPD52 (Homo sapiens): relations recorded in curated interaction databases

TPD52 interacts with AARS1 (BioGRID) [PMID 22863883]; ANXA6 (HPRD) [PMID 15576473]; AR (BioGRID) [PMID 27835608]; ARPC1B (BioGRID) [PMID 22863883]; ATG9A (BioGRID) [PMID 34369648]; BAG3 (BioGRID) [PMID 23824909]; BAP1 (BioGRID) [PMID 35446349]; CACYBP (BioGRID) [PMID 22863883]; CALU (BioGRID) [PMID 26344197]; CBX1 (BioGRID) [PMID 26496610]; CDH1 (BioGRID) [PMID 25468996]; CFTR (IntAct) [PMID 36012204]; CLIC4 (BioGRID) [PMID 26344197]; CTNNA3 (IntAct/BioGRID) [PMID 28514442]; CUL1 (BioGRID) [PMID 35194188, 35831314]; CUL3 (BioGRID) [PMID 35194188]; CUL5 (BioGRID) [PMID 35831314]; DMAP1 (BioGRID) [PMID 33961781]; DNAJC5 (BioGRID) [PMID 33957083]; DUT (BioGRID) [PMID 26344197]; DYNC1H1 (BioGRID) [PMID 26496610]; E2F4 (BioGRID) [PMID 35253629]; ENO2 (BioGRID) [PMID 26344197]; EZR (BioGRID) [PMID 26344197]; FHIP2A (IntAct) [PMID 34882091].
TPD52 interacts with G6PD (BioGRID) [PMID 35831314]; GPBP1 (BioGRID) [PMID 33961781]; GRIN3B (BioGRID) [PMID 33961781]; H2BC10 (IntAct/BioGRID) [PMID 25281560]; H2BC4 (IntAct/BioGRID) [PMID 25281560]; H2BC6 (IntAct/BioGRID) [PMID 25281560]; H2BC7 (IntAct/BioGRID) [PMID 25281560]; H2BC8 (IntAct/BioGRID) [PMID 25281560]; HNRNPU (BioGRID) [PMID 26496610]; HSPA1A (BioGRID) [PMID 32687490]; HSPA1B (BioGRID) [PMID 32687490]; HSPA4 (BioGRID) [PMID 35271311]; HSPA7 (BioGRID) [PMID 32687490]; HTRA4 (IntAct/BioGRID) [PMID 31470122]; IKBKE (IntAct) [PMID 17353931]; LAMTOR1 (BioGRID) [PMID 34079125]; LRPAP1 (BioGRID) [PMID 35831314]; MAL2 (BIND/IntAct/BioGRID/HPRD) [PMID 11549320, 16631610]; MAP4 (BioGRID) [PMID 35831314]; MAPK1 (BioGRID) [PMID 35194188]; MAPK3 (BioGRID) [PMID 35194188]; MAPK6 (IntAct/BioGRID) [PMID 26972000]; MAPT (IntAct/BioGRID) [PMID 35063084, 35831314]; MEAF6 (IntAct/BioGRID) [PMID 28514442]; MIEF1 (IntAct) [PMID 32296183].
TPD52 interacts with MRPS11 (IntAct/BioGRID) [PMID 28514442]; MRPS2 (IntAct/BioGRID) [PMID 26186194, 28514442, 33961781]; MRPS23 (BioGRID) [PMID 33961781]; MTX2 (BioGRID) [PMID 26496610]; NACA2 (BioGRID) [PMID 26344197]; NME2P1 (BioGRID) [PMID 33961781]; NT5DC3 (BioGRID) [PMID 35831314]; NXF1 (BioGRID) [PMID 22658674]; PAIP1 (BioGRID) [PMID 26344197]; PDCD4 (BioGRID) [PMID 22863883]; PDIA6 (BioGRID) [PMID 22863883]; PDLIM5 (BioGRID) [PMID 22863883]; PHB1 (BioGRID) [PMID 26344197]; PIP4P1 (BioGRID) [PMID 33961781, 35271311]; PPM1H (IntAct/BioGRID) [PMID 27880917]; PRKACA (BioGRID) [PMID 22863883]; PRNP (IntAct/BioGRID) [PMID 29791485]; PTGES3 (BioGRID) [PMID 26344197]; RAB11A (BioGRID) [PMID 35271311]; RAB2A (BioGRID) [PMID 34079125]; RAB4A (BioGRID) [PMID 34079125]; RAB5C (BioGRID) [PMID 34079125]; RAB7A (BioGRID) [PMID 29360040]; RHOA (BioGRID) [PMID 31871319]; RPRD1B (BioGRID) [PMID 35831314].
TPD52 interacts with SAR1A (BioGRID) [PMID 22939629]; SEC13 (BioGRID) [PMID 35831314]; SENP2 (BioGRID) [PMID 21988832]; SEPHS1 (BioGRID) [PMID 22939629]; SH3GLB1 (IntAct/BioGRID) [PMID 32296183]; SNRPA (BioGRID) [PMID 35271311]; SOCS2 (BioGRID) [PMID 21988832]; SOD1 (IntAct/BioGRID) [PMID 29128334]; SPG21 (IntAct/BioGRID) [PMID 32296183]; SPOP (BioGRID) [PMID 35194188]; SRPK2 (IntAct/BioGRID) [PMID 23602568]; STUB1 (BioGRID) [PMID 27835608]; TAGLN (IntAct) [PMID 32774160]; TENT5C (BioGRID) [PMID 32963011]; TGOLN2 (IntAct/BioGRID) [PMID 29568061]; THAP4 (IntAct/BioGRID) [PMID 32296183]; THOC2 (BioGRID) [PMID 26496610]; TIPARP (BioGRID) [PMID 35439318]; TPD52L1 (BIND/IntAct/BioGRID/HPRD) [PMID 9484778, 32296183, 33961781]; TPD52L2 (BIND/IntAct/BioGRID/HPRD) [PMID 9484778, 22863883, 28514442, 33961781]; TPD52L3 (IntAct/BioGRID/HPRD) [PMID 16631610, 33961781]; TPT1 (BioGRID) [PMID 28846114]; TSNAX (BioGRID) [PMID 26496610]; TTPA (IntAct/BioGRID) [PMID 32296183]; UCHL3 (BioGRID) [PMID 26344197].
TPD52 interacts with YWHAQ (BioGRID) [PMID 23444366]; YWHAZ (IntAct) [PMID 15161933]; ZBTB48 (IntAct/BioGRID) [PMID 28514442]; ZNF133 (IntAct/BioGRID) [PMID 28514442]; ZNF169 (IntAct/BioGRID) [PMID 28514442].